# negative regulation of smooth muscle cell differentiation

Organism: Sus scrofa
Source: Gene Ontology annotations
Aspect: biological process
Evidence codes: IBA biological aspect of ancestor; IEA electronic annotation

Any process that stops, prevents, or reduces the frequency, rate or extent of smooth muscle cell differentiation.

Genes annotated directly (1):
- RBPMS2 (RNA binding protein, mRNA processing factor 2): involved in, IBA; IEA

Genes annotated directly: involved in, IEA (5):
EREG, FOXO4, HEY1, HEY2, MECP2

Further genes annotated to more specific terms (6):
DNMT1 NFATC1 NFATC2 NFATC3 PDGFB SHH

Identifier: GO:0051151
Synonyms: down regulation of smooth muscle cell differentiation; down-regulation of smooth muscle cell differentiation; downregulation of smooth muscle cell differentiation
Parent terms: is a negative regulation of muscle cell differentiation; is a regulation of smooth muscle cell differentiation
Regulates: negatively regulates smooth muscle cell differentiation
Child terms with annotated genes: negative regulation of vascular associated smooth muscle cell differentiation (5); negative regulation of ureter smooth muscle cell differentiation (1); negative regulation of kidney smooth muscle cell differentiation (1)
